# Al-Raqad Syndrome

Organism: Rattus norvegicus
Source: Rat Genome Database disease ontology annotations
Evidence codes: ISO sequence orthology

Genes annotated directly (1):
- Dcps (decapping enzyme, scavenger): ISO from OMIM; ISO from ClinVar PMID:25741868

Identifier: DOID:9003530
Synonyms: ARS
Parent terms: is a intellectual disability; is a microcephaly; is a syndrome; is a Muscle Hypotonia; is a Psychomotor Disorders
